sodium-dependent phosphate transport (GO:0044341)
Rattus norvegicus, miEAA, GO Annotations indirect mature

microRNAs (2):
rno-miR-327, rno-miR-7a-5p
